Organism: Aspergillus nidulans FGSC A4
Source: Gene Ontology annotations
Aspect: molecular function
Evidence codes: IBA biological aspect of ancestor; IEA electronic annotation

Genes annotated directly (1):
- ade13 (adenylosuccinase ADE13): enables, IBA; IEA

GO term: N6-(1,2-dicarboxyethyl)AMP AMP-lyase (fumarate-forming) activity
Catalysis of the reaction: N6-(1,2-dicarboxyethyl)AMP = fumarate + AMP.
Identifier: GO:0004018
Parent terms: is a amidine-lyase activity
